# ATF5 (activating transcription factor 5)

Organism: Homo sapiens
Source: ChEA3 tissue library, liver
Content: genes co-expressed with the factor in samples of this tissue

Co-expressed genes (300):
INHBE, SLC16A13, SRPRA, IGSF9, SHFL, FAM20A, CPN2, RXRA, C1RL, LPCAT3, SREBF1, SLC13A5, PNKD, ALDH4A1, C4A, ANGPTL8, LBP, ITIH4, IDH2, LRG1, CREB3L3, OAF, SLC2A10, SLC17A2, MOCOS,
CEBPA, ST6GAL1, CYP8B1, SERPINA3, ITIH3, C4B, C1R, C2, ADRA1B, CPN1, RP5-966M1.6, SERPING1, SLC35C1, CRAT, ORM2, SLC28A1, SEPHS2, SYT7, GC, DHODH, FGF21, SERPINF2, HPS5, SLC43A1, SHMT1,
SERPINA10, C8B, HABP2, TFR2, RP11-1259L22.2, HP, STEAP3, STARD5, GCKR, PLIN4, MFSD2A, HYAL1, PTH1R, PID1, CNDP2, AGXT2, PRG4, CD302, PPP2R1B, CFB, SLC25A20, F9, HPX, TXNDC11, CFH,
C4BPB, MOCS1, ACSL1, SYT17, ORM1, DTX1, C9, PCCA, NRAP, C1S, ZIC1, HPN, MCCC2, ACACB, SLC25A47, TST, GNAO1, SLC22A3, ECHDC2, ATP2B2, C3, ENPEP, WDR72, ABCA5, CP,
CCNP, H6PD, PTPN3, SLC25A42, PHYKPL, MTARC2, OSBP, NADK, C3P1, SLC9B2, RPRD1B, SLC66A2, GPD1, TTC38, ERLIN1, SLC22A7, FURIN, GLT1D1, ADIPOR2, ASGR2, APCS, KDM8, NR1H4, FAHD2A, TMPRSS6,
HSD17B4, REEP6, RPSAP70, ASGR1, IFNAR1, APMAP, MOGAT2, NGEF, MAMDC4, SGK2, THPO, INHBC, EXOC3L4, KDSR, PC, TRPM8, CFI, CFHR3, MSRB1, CFHR1, KLHL25, SLC27A2, SEC61A2, PCSK6, MASP1,
SFXN5, ITIH1, C8A, GGCX, TTBK1, MPPED1, MAT1A, SLC46A3, ABCC6, DNAJC22, ALDH8A1, IP6K3, PPP1R3C, GPAM, LCN12, OLFM2, MROH2B, C6, PALM3, KHK, PLIN5, SLC45A3, CYP4F3, SLC43A3, FANCC,
MAPRE3, PDSS2, CDHR5, NPC1L1, STAT3, AFMID, FNDC4, AZGP1, HJV, RETSAT, ACSM2B, APOF, CES3, SLC9A8, RTKN, CIDEB, SERPINA1, ACAT1, AC005077.14, TNS2, PITPNM2, MPC1, SARDH, SHROOM1, F12,
NTN1, ABAT, MKX, TIPE1, LCAT, ACP2, HADH, IGFALS, ARHGEF10L, MTSS2, APBB1IP, LYRM1, ASPG, GFOD2, ABCG8, HAPLN4, SLC6A13, ADAMTS13, HNF4A, CYP4F2, SLC5A6, SELENOO, IGF1, ISOC2, LIPG,
MSRA, IL4R, F7, CCDC198, AGXT, CFHR4, GLDC, SLC7A9, SIRPA, CYP2C18, SERPINA11, NHERF2, ACOT12, SUSD4, CSAD, EI24, AGPAT2, MEGF9, ZCCHC24, SPRYD4, C19orf12, HPR, C2orf72, HSD3B7, SYVN1,
SERPINF1, PXDC1, ITGA1, ANGPTL6, ARSD, CERS4, PROC, RP11-326A19.5, F8A1, RP11-116B13.1, ECHDC3, SHMT2, SLC39A14, ACBD4, RAB43, MASP2, GCGR, LDHD, CHRD, GALT, DECR2, LRP5, GPHN, FAM163B, ACOT1,
RAB27A, ACSM5, SLC23A1, TMED5, C1orf115, F2, DESI1, ACADS, SYPL2, RP11-255M6.1, GLYATL1, MGLL, SLC22A1, FITM1, TBX15, HSDL2, PZP, DBH, SLC31A1, TOMM40L, F11, CYP27A1, BCL3, NBPF8, A1BG
